Gene list: artery morphogenesis
Species: Homo sapiens
Database: Harmonizome dataset GO Biological Process Annotations 2025
Description: The process in which the anatomical structures of arterial blood vessels are generated and organized. Arteries are blood vessels that transport blood from the heart to the body and its organs. (Gene Ontology, GO_0048844)
Link: http://amigo.geneontology.org/amigo/term/GO:0048844
Set type: biological process
Association: gene-biological process associations from curated gene annotations
Measurement: association by literature curation

Genes (32):
ADAMTS9 ANGPTL3 BMP4 BMPR1A BMPR2 C1D ENG FOLR2 FOXF1 FOXH1 GJA5 HEY2 HOXA1 HPGD JAG1 LOC102724023 LRP2 NF1 NOG NOTCH1 NRP1 PDGFRB PRKD2 SMAD7 STRA6
TBX1 TBX2 TFAP2B TGFB2 TGFBR1 TGFBR2 VEGFA
